# POU2F3 (POU class 2 homeobox 3)

Organism: Homo sapiens
Source: ChEA3 tissue library, colon
Content: genes co-expressed with the factor in samples of this tissue

Co-expressed genes (300):
WFDC8, RPS20P22, FAM9B, GNGT1, NIM1K, SYCP1, CTB-167G5.6, RP11-294O2.1, AP006285.1, AP006285.2, UNGP1, BNIP3P28, KHDC1, RP5-1198O20.5, SPATA21, IQCF3, OR11A1, ACTG1P9, SLIRP-OT1, PLA2G2C, DRC8, FBXW12, MTHFD2P1, ATP8A2P3, LRRTM4,
PNPLA1, AP000705.8, BEND2, NYAP2, ANGPT4, SPATA6L, LYZL1, RP11-364B6.2, G6PC2, CNGB3, CTD-2547L16.3, ZNF774, C3orf49, NANOGP1, PAAF1, RHBG, RP11-531F16.3, MOBP, VWA5B1, ZNF829, RP11-1016B18.1, DYNAP, RP11-390M11.1, HYDIN, LDLRAD1,
NCMAP, CA6, AC004076.7, RP11-354K4.1, UNC13C, TMC2, MEIOC, CELA2A, AOX2P, RP11-111M22.2, RGSL1, ESR2, VENTXP4, FRMPD2, SSTR2, TMEM213, TERB2, CLCN3P1, ATAD3C, GRM7, AP003068.18, EFCAB10, PNLIPRP1, ADAM29, RP11-809N15.3,
RP11-730A19.5, TECRL, PINLYP, NXNL2, KB-1980E6.2, RP5-1000K24.2, HYAL4, RP11-762H8.2, SEC14L3, SLITRK5, RP11-484L7.2, RP11-362F19.2, NTRK3, CYP46A1, RP11-203I2.2, CFAP107, RPS4XP5, RP1L1, ZNF610, ZNF99, FAM221A, STPG2, MTRFR, KIR3DX1, OR7D2,
SLC19A4P, MTO1, ACOXL, ASB18, CYP3A43, CFAP251, NANOG, CFAP69, RP11-74M13.4, PLA2G4D, CYP4F30P, CACNA1A, ZFP42, LAMB4, TERB1, CASP14, FAM221B, GSDMA, HTRA4, ZNF284, TRAPPC3L, ZNF430, SCRG1, RGR, CALN1,
CBX3P2, RP11-386I23.1, CCDC122, PHACTR3, KIF6, FBXO15, RP13-130D24.1, SEC14L6, CCDC169, ZC3H11D, RP11-169L17.3, FAM47E, APELA, RP11-402K9.1, SLC7A14, RP11-428G5.7, METTL6, CDH7, FUT2BP, SLC24A2, ABCA17P, SPTLC3, SLFN12L, KCNG4, LDHAL6CP,
AKR1B15, KCNV1, EPS15P1, ZNF382, GXYLT1P4, TPH2, DMC1, GRM1, RP11-557C9.1, HTN1, ADAM32, PRLHR, TCTN1, AP002962.1, TRMT10B, RP11-574M7.1, LGI1, GABRA1, INO80C, NWD1, ACBD7, FAM227A, GLIPR1L2, EFCAB6, CCDC27,
ZNF675, ANKRD20A3P, RP11-507M3.1, TOGARAM2, GLB1L3, SPATA31C1, TRPM1, LINC00933, CCDC144A, TP63, LIN52, GPR85, FGF13, CTD-2062F14.2, PRDM5, EPPIN, ZNF780A, PLEKHA1, NOS2P3, PDCD6IPP2, CTCFL, CATSPERB, FAM186A, TCF23, CTD-2554C21.2,
PRORY, PABPC1P11, RP11-678L1.1, USP8, TMEM68, HSP90AB7P, CCNB3P1, STMND1, CCDC144BP, MORN3, SRD5A1, RPL21P135, ASPA, ZNF268, ERVW-1, AC008072.1, LLNLF-187D8.1, POU5F2, YWHAQP5, CRYBB2P1, RPH3A, GALR1, PSG6, OPRM1, DDX25,
ZNF285, SLC35D4, MAGI2, WHAMMP2, CSMD3, CEP43, C8orf34, CTD-2568A17.1, TCAF2, THAP6, REDIC1, IGFL4, AC091493.1, OPA3, CFAP221, KIAA2012, CTD-3006G17.2, SLC12A3, IZUMO1, RBM22P2, GPR137C, L2HGDH, GABRR3, INTU, ZBTB8B,
A2ML1, RP5-1063M23.3, OR10K2, GADL1, DELEC1, POTEC, MYCBPAP, HINFP, PRDM14, C1orf167, PCDHA4, CYB5R5, CFAP74, RP11-104C4.6, CCDC30, GRM6, PGBD2, AL022344.2, TEX35, C10orf67, PPP5D1P, TNR, TMPRSS11B, ZNF471, NPAP1,
TERF1P3, ZNF667, CATSPERG, C2orf81, PLEKHA5, RORB, NFX1, AL023875.1, GBP6, PATE4, KLRD1, CACNB4, LINC02898, SNTG1, PGBD4, ZNHIT3, TRMT9B, MCF2L2, CNBD2, CDC20B, SFTPB, CYP4F8, ZIK1P1, ZFP82, ZKSCAN3
